Secondary acquired sideroblastic anemia
Homo sapiens, DisGeNET, all sources

UMLS: C0272024
Class: Disease or Syndrome

Score below 0.1, mostly text-mined (6):
ADA, ALAS2, FANCB, FECH, HFE, RARS1
